# frizzled binding (GO:0005109)

Organism: Caenorhabditis elegans
Source: WormEnrichr library GO Molecular Function AutoRIF Predicted zscore
Set type: genes predicted for the term from their co-expression with genes already linked to it

Genes (200):
asd-2 dgn-1 unc-44 C16H3.3 toca-1 arrd-4 ftt-2 ten-1 W06H8.6 vab-3 apb-1 elt-6 inx-3 cbp-1 sax-3 F26F12.3 atf-2 pat-9 dsh-1 nsy-4 F57G12.1 dep-1 hpk-1 W04A8.4 ajm-1
sup-37 ptp-1 alg-1 tol-1 frm-2 nsy-1 ncx-3 baz-2 syg-2 eya-1 lin-17 nab-1 sor-1 C05A9.2 C35E7.4 jac-1 egl-46 mig-15 ceh-20 crb-1 let-526 pxd-1 hlb-1 nlr-1 rsf-1
atf-6 F20C5.6 hbl-1 lron-11 dpy-22 W03G11.4 T09B4.5 Y64G10A.7 lgl-1 ldb-1 K01A2.3 epn-1 plx-2 ZK287.1 somi-1 T19C4.1 din-1 magi-1 syg-1 vab-23 shn-1 ddr-1 flcn-1 C05E11.3 pkn-1
agr-1 tlp-1 dpy-27 F33E2.5 tag-278 tbx-2 C05D9.7 sup-12 F33G12.6 eri-12 set-19 cam-1 unc-84 miz-1 osg-1 pha-4 dyf-7 F46H5.4 hmr-1 ifa-3 Y67D8C.9 lrch-1 attf-4 scd-1 efn-4
F14B4.1 sdn-1 madd-2 ttyh-1 ebax-1 F47G4.4 ptp-3 irx-1 C52B9.8 inso-1 rga-2 chd-3 R02D5.1 cutl-28 igcm-1 C17H11.6 ptr-25 mig-10 let-19 ptrn-1 unc-5 kal-1 syd-9 gldi-4 F11D5.1
unc-6 mec-8 F57A8.1 dys-1 zfp-1 pros-1 T26C12.3 ttbk-7 F59C12.3 lin-66 M03D4.4 bet-2 C06B8.7 chts-1 cst-1 F10G8.8 nhr-25 zig-10 Y49A10A.2 zag-1 apl-1 mab-20 tsp-17 F53B3.5 fmi-1
col-121 hst-3.2 hmg-11 cnt-2 dpy-17 rhgf-2 gogo-1 fln-2 dex-1 exc-4 bed-2 ced-11 faxc-1 F52G3.1 dip-2 ZK512.1 ceh-27 gei-4 cdh-9 clec-78 chd-7 ttx-1 egl-30 arrd-25 R03H10.2
spc-1 ceh-58 dpy-21 igcm-3 coh-1 skr-21 cwn-2 afd-1 ncam-1 ina-1 myrf-2 cfz-2 K09F5.6 col-76 ceh-6 cey-1 grdn-1 rig-1 jmjd-3.1 unc-70 ddr-2 efn-2 dlg-1 daf-19 syd-2
